Decreased Startle Reflex (MP:0001489)
Mus musculus, Enrichr library KOMP2 Mouse Phenotypes 2022

Set type: genes associated with a phenotype
Resource: https://www.mousephenotype.org/

Genes (127):
Aak1 Adgrv1 Adprm Adra2a Ankrd11 Apobec1 Aqp9 Arrdc1 Asic1 Aspa Asphd1 Atp8b1 Baiap2l2 Bicd1 Bmp6 C2cd2l Cabp2 Cacna2d1 Cast Cep85l Chst2 Cib2 Clic5 Clrn2 Cox7a2l
Ctsa Cuedc1 Cxcl5 Ddx6 Dixdc1 Dyrk1b Eftud2 Eif2s1 Elmod1 Epg5 Eps8l2 Fam185a Fam81a Fbxo2 Fbxo30 Fgf20 Fndc9 Foxo3 Garnl3 Gde1 Gipc3 Gramd1c Gria1 Grxcr1 Gsk3a
Hacd3 Hipk3 Il10ra Ilrun Kcne1 Kif13a Klhdc7b Klk5 Krtap8-1 Krtcap2 Lingo2 Lmod3 Marveld2 Mcidas Mettl23 Mfng Mpdz Msi2 Mag Mtmr2 Muc5b Myo1d Myo6 Naxe Nedd4l
Neurod2 Nin Nt5c2 Osbpl8 Otogl Palm3 Pde4c Phf14 Pjvk Pla2g7 Plag1 Plscr5 Ppp2r5c Prkacb Prkd2 Proser2 Prrt2 Prss54 Rab11fip3 Rbm22 Rcor3 Relch Rfxank Rps6ka1 Rtn4
Sack1d Scamp2 Slc17a8 Slc9a4 Sorl1 Sox14 Sstr5 Strbp Sun1 Sytl4 Tbc1d9b Thra Tlcd3b Tm2d2 Tmem145 Tmem51 Tmtc4 Tnrc6b Tprn Tram1 Triobp Usp31 Usp53 Vgll3 Wdsub1
Ypel3 Zdhhc5
